Adenylosuccinate Lyase Deficiency
Mus musculus, SMPDB, Enrichment Map gene sets

Identifier: SMP0000167
Note: members projected from human orthologs

Genes (37):
Ada Paics Dguok Ak1 Adss2 Prps1l1 Nudt5 Pfas Rrm1 Ampd1 Ppat Pde4d Atad1 Nudt2 Txn1 Itpa Xdh Hprt1 Gucy1b1 Impdh1 Gmps Rrm2 Guk1 Adcy2 Entpd8
Nt5c2 Gda Pde10a Adsl Gmpr Aprt Gucy1a2 Nme6 Entpd5 Atic Pnp Gart
